# kidney collecting duct atrophy

Organism: Mus musculus
Source: Mouse Genome Informatics, Mammalian Phenotype annotations of single-gene genotypes

acquired diminution of the size of the kidney collecting ducts associated with wasting as from death and reabsorption of cells, diminished cellular proliferation, decreased cellular volume, pressure, ischemia, malnutrition, reduced function or malfunction, or hormonal changes

Genes whose perturbation gives this phenotype (2):
- Aprt (adenine phosphoribosyl transferase): Aprt<tm1Jat>/Aprt<tm1Jat> PMID:11532086
- Aqp2 (aquaporin 2): Aqp2<cph>/Aqp2<cph> PMID:16641094

Identifier: MP:0011844
Parent terms: is a abnormal kidney collecting duct morphology
